Defb21
Mus musculus, miEAA, miRTarBase mature

microRNAs (2):
mmu-miR-141-3p, mmu-miR-200a-3p
